GR-ST (part 1 of 2)
Homo sapiens, Harmonizome dataset COSMIC Cell Line Gene Mutation Profiles

A immortal human blood cell line cell that has the characteristics: RCB1181 ST cells transformed with human G-CSF receptor cDNA. Responds to G-CSF. (Cell Line Ontology, CLO_0050981)

Set type: cell line
Association: gene-cell line associations by mutation of gene in cell line
Measurement: gene mutation by data aggregation

Genes (3528):
PJA2, IQSEC3, ZNF695, CRTC2, NPY2R, RIMS1, SPN, PCNX2, PDZRN3, MMP21, ACSM2B, SLC6A3, FZD7, TULP2, CNTN2, KRTAP25-1, EGFLAM, SLC37A1, SFTPC, GBE1, INE1, DNAH5, CYP27A1, SLC71A1, IFNA5,
SAMD1, MYO5A, EIF2AK3, IL20RA, CALD1, SRRM1, SCLY, DNAH8, MED13L, PRG4, TMEM145, HTR1A, TMPRSS3, EBF3, CPAP, KCNK1, RIMS2, TYRO3, MBTPS2, DDX20, CNNM4, SHQ1, OR5H2, PRRX1, HOXA5,
MARCKS, IFIT2, ANKRD17, YKT6, CEP57, MCM8, COQ9, RB1, FN1, ARAP1, TCF20, DPP9, AGRN, ZMYND12, TMCC3, FMO5, ABCA13, AGAP1, SLC25A28, SPNS2, PKP4, GATA3, DUSP16, ERV3-1, SETD7,
GOLGA6C, FUT2, MAPK9, MCC, SLC18A3, ALDH8A1, NPHP1, SLK, DZIP1L, FOXD4, H3C6, NADK, ATP1A2, POU4F1, LAMA2, JCAD, PITPNM3, RNF43, CLIP2, GRPR, FCN1, MICAL3, UBE3A, KRTAP5-1, SF3B4,
TGM2, SIPA1L3, TIPE1, PROZ, CD226, KLHL34, OSMR, KLB, KDM6A, MED1, DNAJC21, SLC15A2, DNAAF4, ACTR6, RBM5, CRIP2, HELQ, PRR14L, ZNF615, TBC1D20, ZBTB2, SPDYE1, TEDDM1, AASS, CLCN3,
TUBA1B, COL3A1, C20orf204, PODXL, ABAT, HSD17B8, SIRT2, ETV6, MOGS, CHST5, GLYR1, EML5, MIER1, PLA2G4E, NIPSNAP3A, DYRK3, PRDM2, ANKRD62, VWA3B, IL36RN, RP1L1, PTP4A3, TCF7L2, ZZEF1, FEN1,
KIF23, ZNF30, ADCK1, AGAP2, TAS2R14, AKR1C2, ACKR1, SLC7A9, NDOR1, ASF1B, JAK3, GRM1, CDC14A, SEMA6A, FRAS1, ESRP2, L3MBTL2, GOLGA4, UNC13A, MGLL, RAI1, IRX1, ERICH1, MANEAL, HCAR3,
ABCG8, TIAM1, CUX2, EMX1, ANKHD1-EIF4EBP3, LTA, ENAH, ALX4, SAXO6, CMYA5, ATP6V0A1, MSH5, FZD9, GET3, RHOBTB1, MYPN, ZNF614, ZNF142, TMEM9B, MAP3K6, THSD1, PCDHA4, CACNA1H, FAM135B, ARHGAP35,
NDST2, LYST, KDR, SV2A, P2RY11, HOMER1, NAV1, CLDN4, P2RX2, COX6A1P2, DHX8, PCSK1, MAU2, ARHGEF5, CACNA1E, SPINK9, CCNT2, PAMR1, ZDHHC16, GRB10, HTR6, ZFP57, ESPL1, DUSP26, AP3B2,
FANCM, PRKAA2, NOS2, TBL1XR1, SHF, LIPF, SMC4, AFG3L2, CAMSAP1, TRIM22, DCHS1, CHAC2, ZBTB11, TSEN34, TMEM79, KIR2DL3, PTGS2, PCDHB2, TSSC4, ITPKB, ID3, ZNF503, FGFR1, SEC16A, ZNF143,
GSN, ATP6V0C, BEGAIN, CEP295, MPPED2, YBX1, SNX20, TXNRD1, ARPP21, KIF3B, KLK7, OBSCN, CAPZA3, LRRN4, TAS2R60, TMEM40, SLC26A8, NECAP2, ZNF786, BRD2, PTPN13, LAMC2, NRG3, MAP3K1, PKP1,
INSR, GPAA1, TRIO, MIXL1, NOTCH4, ATP6V0A2, NFKB2, EPX, BMP4, TLL1, SERPINA4, FOXRED2, COL21A1, PRKAR1B, DENND10, HECTD2, TLX1, NAXD, CR2, SLC37A2, MYNN, POGZ, DTX4, CATSPERB, DOLK,
WIZ, SLC22A1, CD22, OTOS, DVL1, ZNF254, TSPAN5, LMTK3, GDPD4, NOL11, CD74, PPFIA4, ING1, HRNR, SNPH, NTRK3, BHLHE22, ZFP37, SCML1, ECHDC2, GJB4, SYT3, TBX18, THEM4, KRT78,
EDA2R, LRSAM1, FBXO36, RAET1L, SH3TC1, SETD1A, GGT1, YWHAB, URB1, MMP15, ZNF546, ARPC1B, IGF2R, GRAMD1B, SPZ1, H4C5, ZNF470, CFAP44, GRTP1, UNC5CL, SPTBN2, TOLLIP, THAP7, WWP1, ZNF236,
AMPD1, KCNH6, SAT2, KIF13B, NCDN, ZNF253, HBS1L, ANKRD52, KRT14, AGT, KRT40, ARMC5, CROCC, ITGB4, CCND3, SEMA5A, DNAJB7, ARRDC1, WWC3, ALCAM, ELMO1, FBXW10B, COL6A3, GTF2H3, AFAP1L1,
ACTR3, SOS2, BCAR1, NCCRP1, LARP4B, FLG2, GARNL3, REV1, DNHD1, LDB3, ZNF366, TMEM143, PFAS, BRMS1L, FBXO21, FBXO30, ADAR, CHD5, SLC6A8, TAS2R39, WWOX, PRPF6, DCUN1D5, EP400, SFI1,
MAPRE3, SP140, HOXD1, EP400P1, TBC1D8, TTPAL, CARD8, CAMKMT, EXOC4, PKHD1, SPDYE3, OR4F15, KCNA10, CACNB4, ZNF532, CAMSAP2, ADGRL3, CD2BP2, ZXDC, DNAJC2, MDC1, AHNAK, GBF1, KCNE4, PRSS12,
LNX1, RERGL, UGCG, SLCO1C1, TMEM196, BMPR1A, SPACA4, PRMT6, RPL3L, KIAA1217, IRS1, EPB41L1, CSMD3, EGFR, PCSK7, CYP2C18, MAMSTR, H1-7, KRT12, PAX6, ZNF638, AMER2, YEATS2, ANO5, MXRA5,
TBX3, LRBA, PHC2, MYO7A, KNDC1, MDH1B, LMAN1, ZNF235, ANP32A, HIVEP1, TPD52L2, TMEM163, PIKFYVE, PARP8, PMEL, ISX, ZNF160, MAP3K12, ZC2HC1B, MED26, FBXL18, TCIRG1, RPS6KL1, KCNJ8, KRT74,
SEC24B, UBN2, ADRA2A, CSMD2, TLN2, CD109, PHLDB1, EXOC7, PLCH1, TGM7, STT3A, ARMC9, PKNOX1, DLG5, ZNF212, CGNL1, SLC9A3, FAM149B1, MCEE, DIDO1, KIAA0232, SERPING1, CHD8, ZFP14, REPS2,
SLAMF7, ARHGEF12, RARS1, ERCC6, TRIM45, ZFC3H1, HGS, CRY1, KDM5A, MARS1, PPP2R3A, PYGM, SPEN, POFUT4, FILIP1L, WASHC4, KLHL1, GPR142, GJB2, RALGAPA1, CLEC3A, ZFYVE28, CD36, LMNTD1, CLINT1,
CRAMP1, MUC3B, FBXW7, STT3B, RAB40A, TMEM86A, PPP1R26, ZFP36L1, CYP2A13, DDX42, AKT1, CPSF2, CLCN4, CEP112, UFSP2, AGA, ZNF784, RAP1A, ATP2A2, UBR3, BCOR, SLC38A6, TMEM26, TDRD6, PTPN7,
ENPP7, ATL2, HEATR5B, GRK3, TMEM108, LINGO3, ANKHD1, DBF4B, ZNF225, LARS1, PPFIA2, MAP1B, LPAR6, DNAH14, LAMB2, CFTR, FRA10AC1, NUDT21, PABPN1L, DAGLA, ST13, HLA-C, MYO3B, MUC19, TNP2,
SMYD3, CACNA1A, NAP1L4, ANKRD27, GFRA1, ANO4, ELK4, SLC23A2, CATSPERT, FRY, MID2, P4HB, HJURP, ADGRE5, TGFB2, GRIA1, UBFD1, IFT172, ZNF398, MARCHF2, WFIKKN2, AOC2, POU4F2, HDC, PPP1R3A,
CFAP92, XPO4, BRD1, DYNC2I1, ASIC3, OR52E2, QTMAN, LACTB, MED12L, TMX4, TRPC4AP, LRRC56, ZNF488, ADCY4, OR2B11, EPHA8, OGDHL, OR9G1, CHD1, HPN, ATXN2L, TNS1, RP1, NEDD4L, FLYWCH2,
CHST1, ITGB6, FAT1, ANKRD20A1, GUCY2D, SLC26A1, IL4I1, TSKS, ZNF185, PEX6, TOPBP1, SYTL5, SLC25A25, RCOR3, AXIN1, DNAH17, RXFP1, WDR62, CIAO3, MAZ, EFHB, GANC, IMPG1, TPTE2, DOK2,
SLC4A10, NAV2, ZNF646, SCN7A, WNT1, PAX9, RNF31, CEP192, CLASP1, ITSN1, PTGIS, ZNF831, KIRREL2, HSPG2, MTHFD2L, SLC12A9, FBXL7, ATG2B, SLC4A5, ACAD8, DGAT2L6, GPR141, DNMT3A, H2BC10, TBC1D2B,
CCDC142, TBC1D26, TRIP10, MLH3, HLA-B, GIPC3, KLHL12, CYTH2, SFRP2, GLDC, EDN3, LRRC66, IDE, SHANK1, ZNF790, SLC25A36, TMEM126B, INSM2, CBLN1, MYH2, PLK1, GPR152, DYSF, ZNF419, DTWD2,
ZBTB41, AREL1, CEP85, SAMHD1, RBM47, LGMN, TATDN1, STARD13, CADM2, TMEM45A, SPTBN4, SKA1, HELZ2, LRPPRC, ZNFX1, EIF1AD, NCKAP5L, CRTAM, TAS2R46, SLC39A1, FBXL4, BANP, EIF3F, ZBTB9, MAN2A1,
SERF2, DCLRE1C, NCF2, HYCC2, MUC5AC, LY75, ZBTB40, ZNF821, PSPH, F5, OR51F2, ACSBG2, HAO2, ELAVL3, LRFN4, ING5, BCL9L, ZNF586, PRP4K, USP43, HEMK2, YOD1, PPP1R18, KCNQ2, USP6,
ARHGAP32, DENND1C, CHD7, KTN1, CCDC39, MROH1, ALDH1A2, NAT10, EPB41L4A, SALL1, SGSM2, ADAMTS16, OTUB2, NRDC, AHCTF1, OR10R2, LIN7B, SLC15A4, DEFA3, DYM, TAPBP, FLCN, ADAMTSL3, SLC26A4, CADPS2,
DZIP1, OR52W1, MTMR11, DNMBP, CELSR2, NELFB, ZCCHC14, EGR3, SLC9A5, ZNF516, SYNJ1, TEAD1, TFAP4, ZNF677, SLC17A7, TGFB3, EPN3, COL12A1, REXO4, HAUS6, RGPD3, EPG5, RXFP3, MAGI2, ORMDL2,
NLGN1, CPPED1, KCNH4, KCNH1, IL1RAPL1, OR5A2, PLEC, ADGRL2, RFX5, RAD51, TMEM129, LY6G6F, DCTN5, KRTAP12-2, HSD17B4, ZNF714, RIBC1, INPP5J, PLXNA2, CYP4F12, GDF11, CUEDC1, MAP2K7, PANX1, LRFN1,
STYK1, KIF26A, PGS1, RNF139, GPR135, B3GNT2, LMO1, MSH4, LDHB, AKNAD1, SPTA1, URM1, LNX2, CCDC136, MAP3K9, ZNF432, CST4, STK25, FOXN1, ARHGAP26, PGGT1B, ZNF107, FRG1, USP21, SMCR8,
ANO8, TRIM17, HOXB13, PCDHB10, CASP9, PTGFR, PLA2G5, SLC35B4, SLC25A52, TLCD5, PXDN, ZNF341, STYXL1, CEMIP, MAP3K20, SLIT2, RRBP1, COL4A5, MAP1LC3B2, COCH, CDHR2, KCNMB1, ADGRG2, BIRC6, XIRP2,
GRN, ITIH2, SRGAP2, PSKH1, CCDC74B, PTDSS2, GHSR, TAF15, CYP26B1, LYSMD3, SUOX, KCNU1, ARHGAP24, TGFBRAP1, DEPDC5, NCSTN, AMOTL2, EXOSC1, FOXA2, DNAH3, SERPINA12, ZNF76, ETS2, OLFML2B, GAA,
GOLGA2P5, CRYBA2, RNF133, KCNN2, ADAP1, WDPCP, DNAJB12, XKR3, DSCAML1, NPAS3, FMO3, ILDR2, GPATCH2, UCP2, PON1, PPA2, EXD3, RXFP4, SRC, ZNF431, NPNT, PI4KB, HLCS, YWHAE, UROC1,
BIRC2, ZNF462, SERPINA7, OR51J1, TOP3B, USP7, ADGRG7, ACSM5, NT5C1A, MPZL2, SLCO4C1, NUTM2F, TRAPPC10, TGM6, FEM1B, POLR1A, CBX3, FTMT, ZNF250, HDGFL3, TRDN, ID1, OR6B1, SGO1, GOLGA8H,
CMAHP, SDC3, PREX2, FAT3, CLEC1B, KCNC1, KCNJ9, PHF6, RHBDD2, CLEC4M, TPRA1, CMPK2, NOL4, WASH3P, PHF20, PITPNM1, ANKIB1, OSBPL3, WRAP53, MAD2L1, DHRS4, SETBP1, PCDH10, MAGEA10, SLFN12L,
HCN3, VSTM4, SKIC3, ANGPTL4, OR8D2, ZNF280A, MYCBPAP, MORC4, RPL22, SYN3, GALNTL6, TAF5L, RRN3, CELA3B, BNC2, CCDC88B, GIMAP1, ADRM1, TP53, CYLC2, GPHN, SYN2, NLRP2, MBLAC2, SV2B,
CCNA1, CBX4, ITPRIP, BTN2A2, SH3PXD2B, PRICKLE1, FAM86C1P, CTTN, BCL9, SEC14L4, CDC42EP1, BHLHE40, TYK2, CLOCK, ACY1, PRF1, CD4, GPR176, INA, EAF2, CPED1, EDNRB, CDH4, TK1, CLSTN2,
DMD, PODN, CERS6, ZNF335, SERPINB8, HIF1A, FPR1, NDST4, ZNF598, RHCE, RSPH9, FAT2, FNDC3B, GSK3B, AMER3, PDE5A, TRPC7, GPSM2, RPGRIP1L, TTL, CKMT1A, PACS1, ETV7, PYGB, SLC12A3,
DYTN, BCL10, ZSWIM8, MYH15, POM121, BMS1, CUTA, FREM2, HEXD, DUSP18, GAREM1, ANKS1A, PADI1, PLS3, SLC22A17, SLC25A17, KLF10, PHF21A, HAT1, ANO2, MARCHF1, ZSCAN1, LRIG2, FTCD, SPRY4,
UBAP2, ZIM2, PLEKHG1, IQCE, PRDM7, TPGS2, RAD21, CHD3, EEF2, NLRP1, NOTUM, ATP13A1, ZDHHC5, ERCC2, RALGAPB, PRDM1, ZNF619, SARM1, OR52D1, TRMT61A, KCNK4, PDCD5, ZNF687, OR4C5, BRPF3,
NBPF9, ARSF, PLA1A, USP33, KRAS, RIPK2, RASGRF2, AGBL1, NLRP6, IL12RB2, SLC25A48, SYNJ2, POU6F2, OR2A25, ZNF71, SULT6B1, AP1G2, NES, PRR5L, KMT2D, KIR2DL4, CDH26, FBN3, TIMP3, FOXP1,
RSF1, CCDC102B, MYH13, ZNF284, TNFRSF13C, ZNF682, HOXA7, IL17RD, GIT1, CHRNG, KRT222, FAM234A, DENND6B, CYB5R4, UPP2, HSPBAP1, UNC13B, CPSF1, SEL1L3, TOX4, FKBPL, IL17RA, AMPD3, ZC3H6, ANKRD35,
CABYR, SLC2A13, FRMD4B, IMPG2, TMPRSS13, SLA2, TNK2, DPY19L2, OCSTAMP, METTL13, PRR16, DNAAF1, CIT, PRR23A, OPCML, BTN3A1, CEP85L, APC, GSS, AKT2, DNAH7, TARDBP, CFAP58, DTNB, LYL1,
CYB561A3, PRKG1, MDGA2, PAPPA, APOL4, GPR37, SLITRK1, TSC2, GPX4, TRPS1, MPP2, SRGAP1, ADCY9, CD276, EYA2, PRDM10, TSHR, MBL2, CAB39, CMKLR2, CCDC93, OASL, RRP1, WDFY4, NCOA1,
NHS, MKS1, GPRC5D, DIS3, NPAS2, UCHL3, KLK5, EHBP1L1, DENND2B, PLEKHH2, SVEP1, CCND1, TENM4, TONSL, KIF7, PTPN11, QPCTL, PACRGL, TNN, FOXO6, ZNF684, ATP10A, LCE1B, VEGFC, FARP1,
DNAI1, SORBS2, RNMT, LARP1B, GPA33, TTN, PHLPP2, DENND5A, OR5F1, TRIM56, MTHFR, CEP350, PSG4, FSTL5, SCYL2, FOXB2, ECH1, LRGUK, SHISA6, ACBD3, DYNLT1, TMEM97, LAMA5, CNMD, DNAJC15,
SLC44A3, DTWD1, FBN2, PRPF40A, FZD2, SI, PDZD2, SLC44A5, IGSF1, CHRNA7, EXTL1, RASGRP3, SLC13A3, STARD3, PREX1, NEK10, PKLR, LEMD3, RECQL4, DCAF5, UGT2A3, SLC16A1, ARHGAP15, LTBP4, IFI16,
THAP4, FOXJ2, KRTAP13-2, CLCA1, CLRN2, KCNA4, ALOX15, CCDC28A, MYO9B, RASAL3, SIAH2, THBS2, SH3RF3, NBEA, ADAMTS20, ACSS1, SMARCAL1, ANKS1B, CR1, PCDHA6, DNAJC11, BIN2, TPM4, VHLL, KRT31,
LMO4, BBS4, RSPRY1, CCDC34, OTOP2, WBP1, BOC, LRP1B, SPHKAP, TMEM63C, MARF1, MORC2, MYOF, SMPD4, IGSF9B, XAB2, RADIL, ZNF132, DROSHA, KCNN4, SSH1, LRFN3, NUP93, CDC25C, GRIN3B,
NFXL1, FSCB, AOC3, B4GALNT2, SUV39H1, KIF17, ZNF208, MUC17, KIF18B, NLRP11, TRAF3IP3, CLCA2, ADAM12, BCLAF1, CARM1, PREP, MEGF8, TACC2, COL14A1, HSPA4L, CDH1, AP1G1, D2HGDH, PHACTR3, LMTK2,
KLF15, WDR46, ZNF543, FASTKD3, OR8H2, INSC, EGLN3, SYK, INSM1, GOSR2, SRRM2, ZNF574, MTTP, NEURL1, TUBGCP5, SLC26A7, TMEM141, TBC1D8B, CACNG6, VSIG10L, ECT2L, NF1, SNX18, OR4M1, GPR6,
AMOTL1, IQCB1, BRSK1, PRKAG2, SHLD2, KMO, NSUN5, CABS1, GPC3, SCAMP4, PLSCR2, FTL, LRRC37B, TMEM39A, SOX10, SPRED1, KRT6B, SLC22A2, FZD5, LRP2, HOMER2, TENM1, VWF, NOM1, NBPF12,
SLFN5, PTPN1, MOB4, MB21D2, AHCYL2, MTMR7, NOS1AP, HSPB9, ADH5, ZNF100, PANX3, HIVEP2, SIGLEC1, XRN2, TUT4, MUC4, PSD3, TMC2, ARVCF, TRPM6, DLGAP4, EFNA5, GRIK3, PPL, TMC3,
OR10S1, NLRP4, NDRG4, CFAP36, LHX1, EFCAB6, TLR7, ATP4A, H2BC13, PEG3, TTC17, TVP23C, GABRR2, INPP5D, IL18RAP, FGD1, HDAC2, NAALADL1, TIAM2, ALDH5A1, GCM2, TRIM49, OPA3, PPP1R14B, TINAGL1,
HACD3, SPSB1, CNNM2, DST, MORC3, SCN2A, PCDHA5, PCDHGB4, CPAMD8, GAS6, KATNIP, PCDHA3, SLC2A2, GPX5, WNT9A, DHCR7, MEAK7, EPB41L5, TOX3, SYNE2, PRKD2, ZSCAN10, IRF2BP1, KHDRBS2, ZNF202,
RABGAP1L, HECW1, MRE11, CARD6, KCNMA1, PCDHA11, DCAF13, TAS2R31, OTOGL, ZNF487, NMRK1, EMP2, VILL, ELAVL4, ACO2, LAMB1, AMIGO1, CASQ1, HOXC4, COL27A1, PPP2R2B, LRIG1, RBM19, CDC20B, MON1B,
RASSF4, SEPTIN4, BMAL1, OR6Q1, THAP5, COL2A1, CDC42EP3, PSME4, KLC2, HPS1, BRD10, NAA30, NWD2, PCDHGA8, TLE3, ZNF445, SPIDR, DPYSL3, VAPA, DENND3, PRDM4, EML6, OR51A7, RNF10, TOP1MT,
PNPLA5, MMRN1, NCKIPSD, ATOH1, SYT15, HMGB1, ULK2, GRIN2A, SQSTM1, ADAM10, DNAH9, ITPRID2, GSTA5, AQP3, RBM20, FBN1, SCIN, IQSEC2, NPDC1, NTF3, NUSAP1, ARL9, ENDOU, NNT, NIBAN2,
USP28, EOGT, TIMELESS, FLG, LPIN1, KIRREL3, WNT2, UBR4, AJUBA, SPTBN1, SLC19A2, ZNF565, GRAMD1A, MRPL24, DGAT1, JAKMIP3, KCTD3, SLC6A19, ZNF234, PTDSS1, ZNF430, MYOM2, IRX6, PTPRK, CIC,
SRF, NECTIN4, SAMD9, ZFPM2, LBR, BRAP, KRT38, NEUROD4, NOP56, POTEF, IL38, COL9A1, FER1L6, ZFP30, TBXA2R, PYY, ST8SIA6, SCN3A, DRC8, TRRAP, KRT71, RAB3IP, ADORA1, CHD4, GEMIN4,
CPT2, AFF1, PEG10, VSX1, MTDH, LPP, CHD6, CCSER2, GRIN2C, CD46, ACTR3B, PSMD1, CP, POLR3G, POU3F3, DCAF11, BMPR2, SRL, ZXDA, NTF4, MME, ATP13A4, SEC63, RAPGEF4, CRTAC1,
TWF1, FRMPD3, GIPR, ST6GAL1, LAMA1, KLHL11, L1CAM, MCM3AP, ZBED4, MUC12, PKD1, CHST10, SORL1, ADCY2, EPHA4, PLEKHG3, PSMD3, NAALADL2, ZNF84, CEP170, SMCHD1, PER2, LPAR1, EPHA5, PPP1R3D,
AP2A1, TANC2, ZNF583, OR6C3, BPNT2, ZNF750, C1QC, RPL6, SACS, SF1, SEC14L5, TNRC18, AQR, IL1B, ZNF845, ZC3H3, SEC31B, TUBB4B, CAPN5, CECR2, HTR5A, MTA1, AGBL4, DLX5, NCOA7,
KLHL24, PAOX, PKP2, CRIP3, PLA2R1, IL17F, ZNF292, TGIF2LX, IPCEF1, IARS2, USP6NL, WDR31, ATP12A, TSHZ3, VCX, FMN1, PCDHB15, RYK, DDX50, GRM3, PC, SGF29, NEFL, FURIN, KRT37,
CYP11A1, SRPK2, WDR91, PHKA2, TNS3, TRIB3, USH1C, COL22A1, KLKB1, SPG7, IQGAP3, ZSWIM4, ROBO4, USP2, SMARCA1, SYCE1, FLII, NXPE1, LYAR, TRIM44, RTF1, ZNF609, SLC25A4, ZBTB49, PIK3C2B,
BRF1, HDLBP, EFHC2, APTX, MYC, PFKFB2, CNTNAP3, SAGE1, DOCK6, KMT2C, RNF220, DNAH11, BPIFB6, ZBTB16, GOPC, RXFP2, KRT19, LAMA3, ZNF808, TBC1D9B, SLC1A3, INSYN2A, RNF182, ALG13, NLRP8,
TCHH, JMY, PPP1R15A, EHMT2, PLEKHD1, MRI1, HSD11B2, ZNF875, CYBB, UNC79, TUBB3, FABP1, NEXMIF, DDX17, KCNJ12, SYNPO, FOSL2, ZSCAN5B, COL15A1, MIX23, SMC6, CYP4A22, GRIN1, CDH2, KCTD18
